# CHAMP1 (chromosome alignment maintaining phosphoprotein 1)

Organism: Homo sapiens
Source: ChEA3 tissue library, urinary
Content: genes co-expressed with the factor in samples of this tissue

Co-expressed genes (300):
CKAP5, NUP188, TFDP1, EIF2AK1, POM121, TPX2, PLK1, SKA3, SF3A1, CDCA8, KIFC1, NT5DC2, GTSE1, NUP62, CDC20, PPP2R5D, SAP130, HNRNPUL1, SIGMAR1, SUPT16H, WASF1, DHX33, FOXM1, INCENP, DNAAF5,
KIF2C, TUBB, RHOQP1, WBP11, PLAGL2, KIF4A, MYBL2, DNMT1, ZBTB12, SLC35D3, NRM, KHSRP, SSRP1, SLC7A1, PRR11, KIF20A, H2AX, LMNB1, NCAPD2, CCNB2, LARP1, NAT10, CKAP2, KPNA2, DCLRE1B,
CDKN2A, RMI1, TAF15, TUBB4B, TUBG1, NUSAP1, RAD54L, NOLC1, POM121C, CIZ1, RAVER1, HMGN2, CDC25C, SPINDOC, SMARCD1, RFXAP, CDCA5, CAD, UBR7, CCNA2, CCDC177, SKA2, CPSF7, PAICS, WDR5,
HMGA1, HNRNPD, SNRNP200, ELK1, RUMY2, PIP5K1A, PTBP1, ORC1, DTL, MDC1, SMPD4, LMNB2, KIF15, XPO5, MELK, NCAPH, STIL, NCAPG2, TENM3, RMI2, SACK1D, AURKA, IPO4, TIMELESS, UBQLN4,
PSMB2, BUB1B, KIF11, UBE2V1, MED1, FANCG, TOB2P1, WDHD1, MCM4, CENPO, RLN2, FBL, ZBTB2, PRMT5, DDIAS, ZNF890P, PSRC1, MTNAP1, C4orf46, RRM1, PLK4, MCM6, DCAF7, RPA1, KNSTRN,
ZWINT, CBX1, DROSHA, HROB, PEG10, CHAF1A, NUF2, CENPA, C9orf40, SF3A3, BUB1, FUBP3, ARHGAP19, SETD1A, ATIC, CCDC97, PRRC2A, UBE2C, KHDRBS1, BUD13, CDCA7, IPO5, SAE1, UBAP2L, PPIL1,
MKI67, MAP6D1, BYSL, ILF2, SET, MKRN2, TTK, ENTREP3, ZWILCH, BORA, RTN3, ASF1B, IPO7, PRPF8, AP2B1, HMGB2, RUMY3, SMC3, TNPO2, CALM3, RAD21, HNRNPA2B1, POLE3, STIP1, POC1A,
SF3B4, E2F8, USP39, PRDM13, MTFR2, MAML1, ADD2, TSLIG3B, RP11-805F19.4, RACGAP1, TOP2A, PSMD3, THAP10, KPNB1, CDCA2, RCC2, ZBTB9, ZNF689, FOXRED2, CARM1, CSTF2T, ARHGAP11A, HIRA, UHRF1, PKN3,
NUDT21, CSE1L, NCAPD3, CHERP, DAXX, POLR2A, TMEM121B, RUMY1, TTI1, CENPQ, TCF19, GTF3C4, ALKBH1, TROAP, CASC3, TCOF1, GANAB, BRD7, CDC7, CKAP2L, SMC4, FSD1, NCAPG, SZRD1, GNB1,
MEN1, HASPIN, PA2G4, RUMY4, CDKN3, RHNO1, TRIP13, PIMREG, CDC23, MASTL, KIF24, SNRPA, MESP2, KLF14, FBXO5, BTF3L4P2, PPRC1, UNG, HMMR, BCL2L12, OCRL, ILF3, MCM3, RRM2, POLA2,
RBM15B, TAF7L, HNRNPC, ERCC2, UBE2S, NUP210, ENTR1, PSIP1, BAG6, TP73, CBX2, ABCF1, IQGAP3, HNRNPK, E2F7, NEMP1, CKS1B, TRIM36, SMARCC1, IGF2BP1, PRCC, PPM1G, CDCA4, CCNB1, CDCA7L,
HCFC1, MCMBP, ZCCHC3, NDC1, ANP32A, LSM14A, RP11-530A18.1, PGBD1, GEMIN4, SYCE2, HNRNPH3, QSOX2, PCNA, PHF13, EEF1A1, ALG1L6P, PRIM1, RAD23B, SMKR1, ERCC3, RAD51AP1, CSNK2B, E2F1, ODC1, XPO7
